# actin filament bundle assembly

Organism: Homo sapiens
Source: Harmonizome dataset GO Biological Process Annotations 2025
Set type: biological process
Association: gene-biological process associations from curated gene annotations
Measurement: association by literature curation

The assembly of actin filament bundles; actin filaments are on the same axis but may be oriented with the same or opposite polarities and may be packed with different levels of tightness. (Gene Ontology, GO_0051017)

Genes (34):
TOX4, LIMD2, MYO1B, ADD1, CALD1, DMTN, ADD2, SHROOM2, EZR, SHROOM1, USH1C, NEDD9, CORO1B, PLS3, ESPN, BAIAP2L1, FAM107A, MICAL1, FSCN2, AIF1, AIF1L, HSP90B1, FSCN1, EPS8, BAIAP2,
RHOD, FSCN3, DPYSL3, PLS1, BAIAP2L2, PAWR, LIMA1, ESPNL, PDXP

Link: http://amigo.geneontology.org/amigo/term/GO:0051017
